M4K2163 (dihydrochloride)
Homo sapiens, Probes & Drugs

Targets (7):
- CYP3A4 (cytochrome P450 family 3 subfamily A member 4): biochemical pActivity 4.84
- ACVR1 (activin A receptor type 1): biochemical pActivity 7.72; cellular pActivity 7.01
- ACVR1B (activin A receptor type 1B): biochemical pActivity 5.82
- KCNH2 (potassium voltage-gated channel subfamily H member 2): cellular pActivity 5.6
- CYP2C19 (cytochrome P450 family 2 subfamily C member 19): biochemical pActivity 5.11
- CYP2C9 (cytochrome P450 family 2 subfamily C member 9): biochemical pActivity 5.14
- TGFBR1 (transforming growth factor beta receptor 1): biochemical pActivity 5.66; cellular pActivity 5.13
